Organism: Homo sapiens
Source: DSigDB
Evidence: Therapeutic Target Database

Drug s (4):
- AKT1 (AKT serine/threonine kinase 1)
- AKT3 (AKT serine/threonine kinase 3)
- PLK1 (polo like kinase 1)
- AKT2 (AKT serine/threonine kinase 2)

Compound: Rigosertib
